Organism: Homo sapiens
Source: Harmonizome dataset GWASdb SNP-Phenotype Associations
Set type: phenotype
Association: gene-phenotype associations by manual GWAS curation
Measurement: genetic association by data aggregation from genome-wide association and other genetic association studies

Genes (178):
CACNA2D3, CALCR, MALRD1, SLC51A, CLPB, ZFAND4, CNTNAP2, SMAD6, CPS1, KLHL32, PTPRJ, TRAPPC9, APP, FRMD5, SUPT3H, EGFR, SPMIP2, AIG1, ARFGEF1, SHLD1, GALNT1, MAP2, RYR2, MAGI1, MDGA2,
PXDNL, CHD9, ADAMTSL3, ERBB4, PCDH9, NRXN3, CYP2C8, ELMO1, TPK1, ZNF385D, BMPR1B, ANKFN1, CHST11, USP45, PAX2, SLX9, DEUP1, FGF12, LPA, CADM1, NRG3, GRIN2B, RPS6KA2, ALPK3, KCNJ3,
LHPP, SDHAF3, PTPRD, AOX2P, FRMD4A, LINC00540, DCLK1, ARMC8, MEMO1, SOX5, COL13A1, TFEC, ESRRG, LDB2, C6orf89, NGEF, FBLN1, SEZ6L, ASS1, EIF3E, SRD5A3, TBC1D22A, PRR16, GBA3, DOP1A,
MACROD1, MLPH, LIMCH1, KIAA1217, KIF13B, UMODL1, GARIN1B, AKNAD1, HS3ST4, ABCC11, CADM2, LOC339862, PCDH15, SCHIP1, SORCS1, SERPINB11, WHRN, UBE2W, ELOVL6, SBF2, TMEM132D, ASPA, GLIS3, IQCJ, MAD1L1,
LUZP2, LOC728755, ASTN2, KCNB1, LAMA2, ATP6V1E1, NTM, SAMD3, CFAP61, FRMD6, SGK1, FAM111B, LINC00578, KIF16B, SNCA, RELN, ITGB2, SLC9A9, TMEM165, MACROD2, SRGAP1, TRMT9B, GALNTL6, NKAIN3, ANKS1B,
CLOCK, LINC01621, LYN, SCUBE1, CNTN5, ARHGAP15, TOX, SEMA3E, CCDC174, PARD3B, PELP1, ENTREP2, ERC2, SPTBN1, LRP5L, KMO, CSPP1, SGCD, FGF6, CTIF, CD38, SLIT1, MAN2B2, CFAP299, SLC8A1,
PADI3, NUP160, CLIC5, SNAP25, PDZRN3, MICOS10-NBL1, ABCC5, OSBPL1A, DAB1, SCN3A, NXPH1, DCAF4, ATXN1, IRAK3, THADA, FAM163A, PDCL2, CHD2, APAF1, IKBIP, ABCA8, ZFYVE1, SLC2A5, TCF3, CPM,
CACHD1, NBEA, RBFOX3

Gene list: neoplasm of the colon
Link: http://jjwanglab.org/gwasdb/gwasdb2/gwasdb2/go_trait/HP:0100273
